FEZF1 (FEZ family zinc finger 1)
Homo sapiens, ChEA3 tissue library, innate immunity

Content: genes co-expressed with the factor in samples of this tissue

Co-expressed genes (300):
AL591704.9, RP11-304C16.2, RP11-1217F2.21, SLC9B1P2, AC138472.4, OR10K1, OR51A9P, FTLP13, AP000403.3, MED15P6, RBMY1HP, OR5H1, RP11-614F17.1, RBMY2KP, CTD-2526L21.3, RBMY2QP, RBMY2YP, RP11-315O8.1, OR51A3P, PHKG1P2, OR56A7P, USP9YP25, HMGCS2, RP5-1193P9.2, RFPL4AP7,
KRTAP12-1, SLC25A1P4, IL6RP1, CTAGE13P, RP11-468N14.4, MRPL45P1, PHKBP2, RBBP8NL, PROP1, RP11-459D22.1, AMMECR1LP1, MARK2P5, RP11-344A7.1, CRISP1, MOB1AP1, SEPTIN10P1, CTD-2230M5.1, AC005033.6, SLC22A7, AC136612.1, RP11-304C16.3, OR14I1, TRIAP1P1, POU5F1P7, FAM90A28P,
OR4F15, IGKV3-25, CYCTP, AC133551.1, CT47A11, XXYAC-YR12DB5.1, TP53TG3F, IGHVIII-47-1, RPSAP35, RP11-356O22.4, CHRNB3, PNPLA4P1, RP11-321E2.12, RP11-652G5.1, RP11-654F3.1, GIMD1, OFD1P9Y, RP11-513O17.1, COX7A2P2, RP1-81D8.5, RP11-359P18.6, KRTAP29-1, RP11-485B17.9, RP11-355K23B.1, RP11-401F2.2,
RP11-1072N2.4, RP11-698E18.1, CHRM1, KMT5AP1, RP11-626K17.5, NDUFA12P1, AC092642.1, OR52E3P, RP11-480G7.3, OR1AA1P, TSPY14P, HNRNPA1P69, RP11-12L8.2, FTH1P6, C2orf69P2, LRRC34P1, RP11-465I4.3, OR4N2, CFHR5, RBMY2OP, RP11-361A23.2, RP11-536C10.14, RP11-53M11.5, RP11-1217F2.9, IGHV1OR21-1,
CTC-499B15.1, SPMIP7, RP11-815J4.5, RP11-567B20.2, MTND2P4, CTC-559E9.9, RP11-374I15.1, TPSG1, DDX43P2, AC000374.1, MTND1P22, RP11-69I13.1, MTND2P30, MTCO3P24, RP11-1O7.1, NF1P10, ADH1A, RP11-163O19.3, MTCO2P19, FEM1AP3, RP11-87O11.1, LDHBP3, KRTAP12-3, ZNF619P1, AC002542.2,
SHISA6, RP11-165D20.1, RP11-738O11.13, AP000563.2, AC005008.3, OPN1MW3, RP11-68D16.1, SLC35G3, RP11-459D20.1, RP11-640I15.2, IL20RA, RP11-52B19.8, GC, OR4C11, AC092580.1, RP11-252O18.3, HIGD1AP8, LRRC37A14P, OR4T1P, OR7E83P, ZYG11AP1, GPATCH11P1, RP3-323B6.1, CTB-118P15.3, OR5G4P,
RBMX2P5, FABP5P13, RP11-483E23.3, MBD3L5, RP4-808O4.2, PSMC1P13, AGGF1P9, HMGB1P47, YPEL5P3, CGB2, SLC25A1P2, CDIPTOSP, CTB-60B18.15, OR7E104P, OR5J2, OR1E3, DUXAP11, YTHDF1P1, GS1-164F24.1, OR2T7, RP11-339A11.1, CA7, OR13C7, OR2U1P, RPL23AP39,
AP000567.27, RP11-1180F24.1, TRIML1, OR4K12P, AF277315.19, ANKRD30A, CTD-2119L1.1, RP11-571I18.2, SNAI1P1, MAP1LC3P, OTOR, RP11-180I4.1, RP13-379L11.3, XKRYP6, GARS1P1, VHLL, CTD-2526A2.6, RP11-403N16.5, INTS6P1, AC079355.1, MTND3P1, OR4A2P, OR2A15P, RP11-32D4.1, RP4-785J1.1,
MAPKAPK5P1, RPL21P50, RP11-146F11.2, UBQLN3, RP11-118H4.3, FAM90A15, SAGE2P, RPL36AP35, RP11-1217F2.17, TERF1P1, LA16C-2F2.5, OR7E10P, OR4D2, CTD-2014N11.3, RP11-44I10.5, OR10J6P, LIPK, OR2A25, RP11-350E12.6, AC006335.6, TSPY8, USP9YP27, RP11-715F10.6, AC078974.2, IFNL4,
MTND2P31, U66059.29, UBTFL10, RPL5P25, BPIFB5P, CTD-2014N11.1, GMFBP1, UBE2V1P4, CTBP2P1, TAS2R41, OR7E24, BCLAF1P2, SLC6A10P, TARS2P1, TPRX1P1, MTATP6P25, SLC29A4P2, RP11-452D12.1, PIEZO1P2, USP17L11, MTND5P29, RP11-521F1.1, RP11-723C11.2, OR56B4, RP4-799G3.1,
RP11-402P6.2, ATP6V0A4, OR2A5, KRT82, AC013262.1, FAM197Y9, TTR, OFD1P6Y, LUZP4P1, BP-2171C21.2, VN1R25P, OR10AD1, OR9I2P, RP11-182N22.7, CCK, TFAMP1, CROCCP1, IGKV2OR2-7, IGKV2OR2-7D, RP5-1114G22.1, CEACAMP11, RP11-291C6.1, AC015977.5, RP11-379I19.2, TCEA1P1,
AC073987.2, DHFRP2, MTND5P21, CTA-246H3.8, RP11-466J24.1, MTCO3P4, PARP1P2, RP11-439M15.1, TSPY20P, AMYP1, GS1-388B5.4, RP11-342F21.1, MARVELD3, USP17L5, CT45A8, PIP5K1P1, DHRS7C, USP17L27, USP17L28, USP17L29, USP17L30, OR4C1P, RP11-107C10.1, XKRYP3, TDGP1
